Organism: Homo sapiens
Source: Enrichr library Rare Diseases AutoRIF Gene Lists
Set type: genes associated with a disease
Resource: https://amp.pharm.mssm.edu/geneshot/

Genes (14):
- SHH (sonic hedgehog signaling molecule)
- FAS (Fas cell surface death receptor)
- KRT17 (keratin 17)
- PAX9 (paired box 9)
- WNT10A (Wnt family member 10A)
- TFAP2B (transcription factor AP-2 beta)
- EDARADD (EDAR associated via death domain)
- GREM2 (gremlin 2, DAN family BMP antagonist)
- AXIN2 (axin 2)
- EDAR (ectodysplasin A receptor)
- CAD (carbamoyl-phosphate synthetase 2, aspartate transcarbamylase, and dihydroorotase)
- MSX1 (msh homeobox 1)
- EDA (ectodysplasin A)
- WNT7A (Wnt family member 7A)

Gene set: Fuhrmann syndrome
